# Calpain non-peptidase homologs (CALP-NPH)

Organism: Drosophila melanogaster
Source: FlyBase gene groups

Members (1):
- CalpC (Calpain C)

Identifier: FBgg0001487
Parent terms: subgroup of Cysteine-type non-peptidase homologs (C-NPH); subgroup of Peptidase family c2 (C2)
